# brain (part 8 of 9)

Organism: Danio rerio
Source: Alliance of Genome Resources curated wild-type expression
Aspect: zebrafish anatomy
Further genes annotated only to more specific terms: 2535

Cavitated compound organ which is comprised of gray and white matter and surrounds the cerebral ventricular system.

Genes expressed here, continued:
- rsad2: (Adult, RT-PCR) PMID:36309322
- rsl24d1 (ribosomal L24 domain containing 1): (Hatching:Long-pec, RNA in situ) PMID:26420894
- rspo1: (Adult, RT-PCR) PMID:20349143
- rspo2: (Hatching:Long-pec, RNA in situ) PMID:25448983; (Pharyngula:Prim-25, RNA in situ) PMID:25448983; 1 more
- rtn1a: (Larval:Day 5, RNA in situ); (Hatching:Long-pec, RNA in situ); 6 more
- rtn1b: (Adult, RT-PCR) PMID:15858203
- rtn3: (Adult, RT-PCR) PMID:15858203
- rtn4a: (Pharyngula:Prim-5, RNA in situ) PMID:19041397; (Adult, western) PMID:20007473; 1 more
- rtn4b: (Adult, RT-PCR) PMID:15858203
- rundc3b (RUN domain containing 3b): (Hatching:Long-pec, RNA in situ); (Larval:Day 5, RNA in situ); 1 more
- ruvbl2: (Pharyngula:Prim-5, RNA in situ) PMID:23858445; (Larval:Day 4, RNA in situ) PMID:23858445
- rxfp1 (relaxin family peptide receptor 1): (Segmentation:14-19 somites, RNA in situ) PMID:21158758; (Adult, RT-PCR) PMID:21158758
- rxfp2l: (Adult, RT-PCR) PMID:26173401
- rxraa: (Hatching:Long-pec, RNA in situ) PMID:17997606; (Adult, RT-PCR) PMID:32064346
- ryk: (Pharyngula:Prim-15, RNA in situ) PMID:20660632
- ryr2a: (Adult, RT-PCR) PMID:22168922
- ryr3: (Adult, RT-PCR) PMID:19755169
- s100a1: (Adult, RT-PCR) PMID:18041782
- s100a10a: (Adult, RT-PCR) PMID:32344037; (Adult, RT-PCR) PMID:18275604
- s100b: (Adult, RT-PCR) PMID:18275604
- s100p (S100 calcium binding protein P): (Hatching:Long-pec, RNA in situ) PMID:33728688
- s100s: (Adult, RT-PCR) PMID:18275604
- s100t (S100 calcium binding protein T): (Adult, RT-PCR) PMID:18275604
- s100z: (Adult, RT-PCR) PMID:18275604
- s1pr1: (Adult, RT-PCR) PMID:23229546; (Pharyngula:Prim-5, RNA in situ) PMID:23229546; 2 more
- s1pr2: (Adult, RT-PCR) PMID:23229546
- s1pr3a: (Adult, RT-PCR) PMID:23229546
- s1pr3b: (Adult, RT-PCR) PMID:23229546
- s1pr4: (Adult, RT-PCR) PMID:23229546
- s1pr5a: (Adult, RT-PCR) PMID:23229546
- sacs: (Adult, RT-PCR) PMID:23280630
- sae1: (Pharyngula:Prim-5, RNA in situ) PMID:23132242; (Segmentation:14-19 somites, RNA in situ) PMID:23132242; 2 more
- sall1a: (Pharyngula:Prim-25, RNA in situ) PMID:38850245
- sall3a: (Pharyngula:Prim-25, RNA in situ) PMID:38850245
- sall3b: (Pharyngula:Prim-25, RNA in situ) PMID:38850245
- sall4: (Pharyngula:Prim-25, RNA in situ) PMID:38850245
- sap30l (sap30-like): (Pharyngula:Prim-25, RNA in situ) PMID:22821512; (Hatching:Long-pec, RNA in situ) PMID:22821512; 3 more
- sar1b: (Pharyngula:Prim-5, RNA in situ) PMID:25559265; (Larval:Protruding-mouth, RNA in situ) PMID:25559265; 1 more
- sart1: (Larval:Day 4, RNA in situ) PMID:33105605; (Hatching:Long-pec, RNA in situ) PMID:33105605; 1 more
- sat1a.1: (Adult, RT-PCR) PMID:23326562
- sat1a.2: (Adult, RT-PCR) PMID:23326562; (Adult, RT-PCR) PMID:34236575
- sat1b: (Adult, RT-PCR) PMID:23326562
- satb2: (Pharyngula:Prim-25, RNA in situ) PMID:21089028; (Hatching:Long-pec, RNA in situ) PMID:21089028; 1 more
- sb:eu956: (Larval:Day 5, RNA in situ)
- sbf1: (Larval:Days 7-13, RNA-seq) PMID:40066109
- sbf2: (Larval:Days 7-13, RNA-seq) PMID:40066109
- sc:d189: (Larval:Day 5, RNA in situ)
- scamp5a: (Larval:Day 5, RNA in situ)
- scarb1: (Larval:Day 5, RT-PCR) PMID:40767573
- scarb2a: (Pharyngula:Prim-5, RNA in situ) PMID:26743566; (Segmentation:26+ somites, RNA in situ) PMID:26743566
- scd: (Adult, RT-PCR) PMID:18593860; (Adult, RT-PCR) PMID:35252813
- scdb: (Adult, RT-PCR) PMID:18593860
- scg2a: (Pharyngula:Prim-25, RT-PCR) PMID:29757409; (Adult, RT-PCR) PMID:31882937; 1 more
- scg2b: (Pharyngula:Prim-25, RT-PCR) PMID:29757409; (Pharyngula:High-pec, RNA in situ) PMID:29757409; 1 more
- scgn: (Pharyngula:Prim-5, RNA in situ) PMID:32156735; (Hatching:Long-pec, RNA in situ) PMID:32156735
- scin: (Adult, RT-PCR) PMID:17548429
- scinlb: (Pharyngula:Prim-5, RNA in situ) PMID:19681161; (Larval:Day 6, RNA in situ) PMID:19681161
- scml4: (Larval:Protruding-mouth, RNA in situ) PMID:25059688
- scn12aa: (Hatching:Long-pec, RNA in situ) PMID:20339120; (Larval:Day 4, RNA in situ) PMID:20339120; 2 more
- scn1ba: (Larval:Day 5, immunohistochemistry) PMID:17623064; (Adult, RT-PCR) PMID:17623065; 4 more
- scn1laa: (Adult, RT-PCR) PMID:16830092
- scn1lab: (Larval:Protruding-mouth, RNA in situ) PMID:20484654; (Adult, RT-PCR) PMID:20339120; 5 more
- scn2b: (Adult, RT-PCR) PMID:17623065
- scn3b: (Adult, RT-PCR) PMID:17623065
- scn4aa (sodium channel, voltage-gated, type IV, alpha, a): (Adult, RT-PCR) PMID:16830092
- scn4ab: (Adult, RT-PCR) PMID:16830092
- scn4ba (sodium channel, voltage-gated, type IV, beta a): (Adult, RT-PCR) PMID:17623065
- scn4bb: (Adult, RT-PCR) PMID:17623065
- scn5lab: (Adult, RT-PCR) PMID:16830092; (Adult, RT-PCR) PMID:20339120; 2 more
- scn8aa: (Adult, northern) PMID:11410161; (Adult, RNA-seq) PMID:34083748; 4 more
- scn8ab: (Adult, RNA-seq) PMID:34083748; (Adult, RNA in situ) PMID:35867745; 3 more
- scrib: (Pharyngula:Prim-5, RNA in situ) PMID:15829519; (Segmentation:26+ somites, RNA in situ) PMID:15829519; 1 more
- scube1: (Segmentation:20-25 somites, RNA in situ) PMID:23271740; (Pharyngula:Prim-15, RNA in situ) PMID:23271740; 1 more
- scube2: (Pharyngula:Prim-5, RNA in situ) PMID:16888327
- scube3 (signal peptide, CUB domain, EGF-like 3): (Segmentation:20-25 somites, RNA in situ) PMID:24849601; (Pharyngula:Prim-5, RNA in situ) PMID:24849601; 1 more
- sdc2: (Segmentation:14-19 somites, RNA in situ) PMID:14592839
- sdhb: (Adult, western) PMID:32994451
- sec24d: (Larval:Day 4, RNA in situ) PMID:20442775; (Larval:Protruding-mouth, RNA in situ) PMID:20442775; 2 more
- sel1l: (Adult, RT-PCR) PMID:29215726
- selenbp1: (Adult, RT-PCR) PMID:29738878; (Hatching:Long-pec, RNA in situ) PMID:29738878
- sema3ab (sema domain, immunoglobulin domain (Ig), short basic domain, secreted, (semaphorin) 3Ab): (Larval:Days 7-13, RT-PCR) PMID:29861134
- sema3d: (Hatching:Pec-fin, RNA in situ) PMID:30695021
- sema3fa: (Larval:Protruding-mouth, RNA in situ) PMID:17879313
- sema3fb: (Adult, RNA-seq) PMID:41456616
- sema4c (sema domain, immunoglobulin domain (Ig), transmembrane domain (TM) and short cytoplasmic domain, (semaphorin) 4C): (Larval:Protruding-mouth, RNA in situ) PMID:36010604; (Larval:Day 4, RNA in situ) PMID:36010604; 2 more
- sema4d: (Adult, RT-PCR) PMID:23466355
- sema6a: (Segmentation:10-13 somites, RNA in situ) PMID:24917502
- sema6ba: (Larval:Protruding-mouth, RNA in situ) PMID:22330030
- septin10: (Pharyngula:Prim-5, RNA in situ) PMID:39672481
- septin12: (Pharyngula:Prim-5, RNA in situ) PMID:39672481
- septin15: (Segmentation:14-19 somites, RNA in situ); (Larval:Day 4, RNA in situ) PMID:24496452
- septin6: (Hatching:Long-pec, RNA in situ) PMID:24469395; (Pharyngula:Prim-15, RNA in situ) PMID:24469395
- septin7a: (Hatching:Long-pec, RNA in situ); (Pharyngula:Prim-25, RNA in situ)
- serpine3: (Adult, RT-PCR) PMID:35727138
- sesn1: (Pharyngula:High-pec, RNA in situ); (Hatching:Long-pec, RNA in situ); 1 more
- sesn3: (Larval:Protruding-mouth, RNA in situ) PMID:25615886; (Larval:Day 4, RNA in situ) PMID:25615886
- seta: (Pharyngula:Prim-5, RNA in situ) PMID:27754889
- setb: (Pharyngula:Prim-25, RNA in situ); (Pharyngula:Prim-5, RNA in situ) PMID:27754889; 2 more
- setd1ba: (Hatching:Long-pec, RNA in situ) PMID:27106595
- sez6l2: (Pharyngula:Prim-5, RNA in situ) PMID:22566537
- sf3b1: (Pharyngula:Prim-5, RNA in situ) PMID:22562198; (Segmentation:20-25 somites, RNA in situ) PMID:22562198
- sf3b2: (Segmentation:14-19 somites, RNA in situ)
- sfpq: (Adult, RT-PCR) PMID:17393485; (Hatching:Long-pec, RNA in situ) PMID:17393485; 2 more
- sgcd: (Hatching:Long-pec, RNA in situ) PMID:19800866
- sgms2a: (Pharyngula:Prim-5, RNA in situ) PMID:41143154
- sgpl1: (Adult, RT-PCR) PMID:23229546
- sgpp1b: (Adult, RT-PCR) PMID:23229546
- sh3gl1b: (Segmentation:14-19 somites, RNA in situ) PMID:18413315; (Pharyngula:Prim-5, RNA in situ) PMID:18413315; 1 more
- sh3pxd2b: (Hatching:Long-pec, RNA in situ); (Pharyngula:High-pec, RNA in situ)
- shank3a: (Larval:Protruding-mouth, RNA in situ) PMID:27562614; (Hatching:Long-pec, RNA in situ) PMID:27562614; 2 more
- shank3b: (Adult, RT-PCR) PMID:34881779; (Larval:Day 5, RT-PCR) PMID:40767573; 3 more
- sharpin: (Pharyngula:Prim-15, RNA in situ) PMID:20956555; (Hatching:Long-pec, RNA in situ) PMID:20956555; 1 more
- shha: (Pharyngula:High-pec, RNA in situ) PMID:22016187; (Pharyngula:High-pec, RNA in situ) PMID:26821229; 25 more
- shmt2: (Adult, RT-PCR) PMID:17664250
- shox (shox homeobox): (Pharyngula:Prim-5, RNA in situ) PMID:21731768; (Adult, RT-PCR) PMID:25483930
- shroom4: (Hatching:Long-pec, RNA in situ) PMID:36379543
- si:ch1073-184j22.2: (Hatching:Long-pec, RNA in situ); (Pharyngula:High-pec, RNA in situ)
- si:ch211-113c15.1: (Hatching:Long-pec, RNA in situ); (Pharyngula:Prim-25, RNA in situ); 2 more
- si:ch211-156b7.4: (Hatching:Long-pec, RNA in situ) PMID:28455512
- si:ch211-170a17.1: (Pharyngula:High-pec, RNA in situ); (Hatching:Long-pec, RNA in situ)
- si:ch211-198a12.6: (Pharyngula:Prim-5, RNA in situ)
- si:ch211-213d14.3 (si:ch211-213d14.3): (Adult, RT-PCR) PMID:31043511
- si:ch211-222l21.1: (Segmentation:14-19 somites, RNA in situ); (Pharyngula:Prim-5, RNA in situ); 5 more
- si:ch211-265g21.1: (Hatching:Long-pec, RNA in situ) PMID:28455512
- si:ch211-285f17.1 (si:ch211-285f17.1): (Segmentation:10-13 somites, RNA in situ)
- si:ch211-51c14.1: (Adult, RT-PCR) PMID:35616009
- si:ch73-89b15.3: (Adult, RT-PCR) PMID:33662568
- si:dkey-177p2.5: (Pharyngula:High-pec, RNA in situ); (Hatching:Long-pec, RNA in situ)
- si:dkey-204f11.66p: (Hatching:Long-pec, RNA in situ); (Pharyngula:High-pec, RNA in situ)
- si:dkey-219c10.4: (Larval:Protruding-mouth, RNA in situ) PMID:28837622
- si:dkey-229b18.3: (Larval:Day 5, RNA in situ); (Larval:Protruding-mouth, RNA in situ)
- si:dkey-26c10.5: (Larval:Protruding-mouth, RNA in situ)
- si:dkey-276j7.1: (Hatching:Long-pec, RNA in situ); (Pharyngula:Prim-25, RNA in situ); 1 more
- si:dkey-30c15.17: (Adult, RT-PCR) PMID:33662568
- si:dkey-42i9.4: (Pharyngula:High-pec, RNA in situ); (Hatching:Long-pec, RNA in situ)
- si:dkey-56m19.5: (Pharyngula:Prim-5, RNA in situ); (Pharyngula:Prim-25, RNA in situ); 4 more
- siae: (Adult, RT-PCR) PMID:28922741
- siah2l: (Larval:Protruding-mouth, RNA in situ) PMID:12915316; (Hatching:Long-pec, RNA in situ) PMID:12915316; 1 more
- sigirr: (Adult, western) PMID:27206770; (Adult, RT-PCR) PMID:27206770
- sinhcaf: (Adult, RT-PCR) PMID:35532311
- sirt1 (sirtuin 1): (Adult, RT-PCR) PMID:41463129; (Adult, RT-PCR) PMID:32686823
- six1a (SIX homeobox 1a): (Pharyngula:Prim-5, RNA in situ) PMID:24634509
- six1b: (Pharyngula:Prim-5, RNA in situ) PMID:24634509
- six6a: (Adult, RT-PCR) PMID:30765521
- six6b: (Adult, RT-PCR) PMID:30765521
- skp2: (Segmentation:14-19 somites, RNA in situ)
- slbp: (Adult, RT-PCR) PMID:30185624; (Pharyngula:Prim-5, RNA in situ) PMID:30695021
- slc12a10.1: (Adult, RT-PCR) PMID:19279294
- slc12a10.2: (Pharyngula:Prim-5, RNA in situ) PMID:19279294; (Adult, RT-PCR) PMID:23636770
- slc12a3: (Adult, RT-PCR) PMID:19279294; (Adult, RT-PCR) PMID:23636770
- slc12a5b: (Larval:Days 7-13, RT-PCR) PMID:29861134
- slc13a1: (Adult, RT-PCR) PMID:18544660
- slc13a5a: (Larval:Protruding-mouth, RNA in situ) PMID:40208862; (Pharyngula:Prim-5, RNA in situ) PMID:40208862; 1 more
- slc13a5b (solute carrier family 13 member 5b): (Pharyngula:Prim-5, RNA in situ) PMID:40208862; (Larval:Protruding-mouth, RNA in situ) PMID:40208862; 1 more
- slc14a2: (Larval:Day 4, immunohistochemistry) PMID:19279128
- slc15a2: (Adult, RT-PCR) PMID:16317081
- slc16a1b: (Adult, RT-PCR) PMID:19709642
- slc16a2: (Adult, RT-PCR) PMID:21952246
- slc16a3b: (Adult, RT-PCR) PMID:19709642
- slc16a7: (Adult, RT-PCR) PMID:19709642
- slc16a9a: (Larval:Protruding-mouth, RNA in situ) PMID:23458150
- slc17a6a: (Larval:Protruding-mouth, RNA in situ) PMID:18305245; (Larval:Day 4, RNA in situ) PMID:17196531; 1 more
- slc17a6b: (Larval:Protruding-mouth, RNA in situ) PMID:18305245; (Adult, RNA in situ) PMID:19966231; 2 more
- slc17a7a: (Adult, western) PMID:19371731; (Adult, RNA in situ) PMID:19966231; 2 more
- slc18a2: (Pharyngula:Prim-15, RNA in situ) PMID:30420648; (Adult, RT-PCR) PMID:34881779; 6 more
- slc18a3a: (Larval:Day 5, RNA in situ) PMID:24327734; (Larval:Day 6, RNA in situ) PMID:32948826
- slc18a3b: (Larval:Day 5, RNA in situ) PMID:24327734; (Larval:Protruding-mouth, RNA in situ) PMID:32948826
- slc19a1: (Juvenile:Days 30-44, RT-PCR) PMID:38324257
- slc1a2a: (Larval:Protruding-mouth, RNA in situ) PMID:20429920
- slc1a2b: (Larval:Day 4, RNA in situ) PMID:22094018; (Larval:Protruding-mouth, RNA in situ) PMID:34716961; 1 more
- slc1a3a: (Larval:Protruding-mouth, RNA in situ) PMID:30995231; (Adult, RT-PCR) PMID:36553541
- slc1a3b: (Larval:Day 4, RNA in situ) PMID:39608569
- slc1a4: (Hatching:Long-pec, RNA in situ); (Pharyngula:High-pec, RNA in situ)
- slc1a6: (Larval:Day 5, RNA in situ) PMID:20466040
- slc22a13b: (Adult, RT-PCR) PMID:27519738
- slc22a16: (Adult, RT-PCR) PMID:27519738
- slc22a2: (Adult, RT-PCR) PMID:27519738
- slc22a21: (Adult, RT-PCR) PMID:25746775
- slc22a3: (Adult, RT-PCR) PMID:27519738
- slc22a5: (Adult, RT-PCR) PMID:27519738
- slc22a6l: (Adult, RT-PCR) PMID:27519738
- slc22a7a: (Adult, RT-PCR) PMID:27519738
- slc22a7b.1: (Adult, RT-PCR) PMID:27519738
- slc22a7b.2: (Adult, RT-PCR) PMID:27519738
- slc22a7b.3: (Adult, RT-PCR) PMID:27519738
- slc22a7b.4: (Adult, RT-PCR) PMID:27519738
- slc24a4a: (Larval:Day 5, RNA in situ)
- slc25a14: (Adult, RT-PCR) PMID:21464954
- slc25a22a: (Larval:Day 4, RNA in situ) PMID:40539845; (Larval:Protruding-mouth, RNA in situ) PMID:40539845; 1 more
- slc25a25a: (Hatching:Pec-fin, RNA in situ) PMID:19320994; (Pharyngula:Prim-5, RNA in situ) PMID:19320994; 5 more
- slc25a27: (Adult, RT-PCR) PMID:21464954
- slc25a38a: (Pharyngula:Prim-5, RNA in situ) PMID:26821380
- slc25a3b: (Larval:Protruding-mouth, RNA in situ); (Larval:Day 5, RNA in situ)
- slc25a46: (Larval:Protruding-mouth, RNA in situ) PMID:27543974; (Hatching:Long-pec, RNA in situ) PMID:27543974; 1 more
- slc25a5: (Adult, RT-PCR) PMID:21281742
- slc26a3.1: (Adult, RT-PCR) PMID:19641131
- slc26a4: (Adult, RT-PCR) PMID:19641131
- slc26a6.1: (Adult, RT-PCR) PMID:19641131
- slc2a10: (Adult, RT-PCR) PMID:19458281; (Adult, RT-PCR) PMID:21553381
- slc2a11a: (Adult, RT-PCR) PMID:19458281
- slc2a11b: (Adult, RT-PCR) PMID:19458281
- slc2a12: (Adult, RT-PCR) PMID:25326603; (Adult, RT-PCR) PMID:19458281
- slc2a13b (solute carrier family 2 member 13b): (Adult, RT-PCR) PMID:19458281
- slc2a15b: (Adult, RT-PCR) PMID:19458281
- slc2a1a (solute carrier family 2 member 1a): (Pharyngula:Prim-5, RNA in situ) PMID:29913146; (Adult, RT-PCR) PMID:19458281; 3 more
- slc2a1b: (Adult, RT-PCR) PMID:21464954; (Adult, RT-PCR) PMID:19458281
- slc2a1l: (Adult, RT-PCR) PMID:19458281
- slc2a2: (Adult, RT-PCR) PMID:19458281; (Adult, RT-PCR) PMID:19776250
- slc2a3a: (Larval:Day 4, RNA in situ) PMID:29913146; (Pharyngula:Prim-5, RNA in situ) PMID:29913146; 4 more
- slc2a3b (solute carrier family 2 member 3b): (Larval:Protruding-mouth, RNA in situ) PMID:31507372; (Pharyngula:Prim-5, RNA in situ) PMID:31507372; 1 more
- slc2a6: (Adult, RT-PCR) PMID:19458281
- slc2a8: (Adult, RT-PCR) PMID:19458281
- slc2a9l1 (solute carrier family 2 member 9, like 1): (Adult, RT-PCR) PMID:19458281
- slc2a9l2: (Adult, RT-PCR) PMID:19458281
- slc30a10 (solute carrier family 30 member 10): (Larval:Day 5, RNA in situ) PMID:28692648; (Larval:Day 4, RNA in situ) PMID:28692648
- slc32a1: (Larval:Days 7-13, RNA in situ) PMID:32631936; (Adult, RT-PCR) PMID:32631936
- slc38a9: (Larval:Protruding-mouth, RNA in situ) PMID:35457018
- slc39a1: (Adult, RT-PCR) PMID:15683366
- slc39a7: (Adult, RT-PCR) PMID:22912764
- slc39a8: (Larval:Day 5, RNA in situ) PMID:30301978
- slc40a1: (Hatching:Long-pec, RNA in situ) PMID:10693807
- slc41a1: (Adult, RT-PCR) PMID:30417250
- slc46a1: (Juvenile:Days 30-44, RT-PCR) PMID:38324257
- slc47a1: (Adult, RT-PCR) PMID:27357367
- slc47a2.1: (Adult, RT-PCR) PMID:27357367
- slc47a3: (Adult, RT-PCR) PMID:27357367
- slc47a4: (Adult, RT-PCR) PMID:27357367
- slc47a5: (Adult, RT-PCR) PMID:27357367
- slc48a1a: (Adult, RT-PCR) PMID:30248094
- slc48a1b: (Adult, RT-PCR) PMID:30248094
- slc4a10a: (Adult, RT-PCR) PMID:21123736
- slc4a10b (solute carrier family 4 member 10b): (Hatching:Long-pec, RNA in situ); (Larval:Day 5, RNA in situ); 1 more
- slc4a11: (Adult, RT-PCR) PMID:21123736
- slc4a1a: (Adult, RT-PCR) PMID:21123736
- slc4a2b: (Adult, RT-PCR) PMID:21123736
- slc4a4a: (Adult, RT-PCR) PMID:19625604; (Adult, RT-PCR) PMID:21123736; 1 more
- slc4a4b: (Adult, RT-PCR) PMID:21123736
- slc5a12: (Larval:Protruding-mouth, RNA in situ) PMID:17255103; (Larval:Day 5, RNA in situ) PMID:17255103; 1 more
- slc5a5: (Adult, RT-PCR) PMID:33002449
- slc5a7a: (Larval:Protruding-mouth, RNA in situ) PMID:32948826; (Larval:Day 6, RNA in situ) PMID:32948826
- slc5a8l: (Larval:Protruding-mouth, RNA in situ) PMID:17255103; (Larval:Day 5, RNA in situ) PMID:17255103; 1 more
- slc6a11b: (Larval:Days 7-13, RT-PCR) PMID:29861134
- slc6a1a: (Adult, RNA-seq) PMID:34083748
- slc6a1b: (Hatching:Long-pec, RNA in situ); (Larval:Protruding-mouth, RNA in situ); 3 more
- slc6a3: (Adult, RT-PCR) PMID:32859696; (Adult, RT-PCR) PMID:33670667; 2 more
- slc6a4a: (Adult, RT-PCR) PMID:39388214; (Adult, RT-PCR) PMID:38416162; 3 more
- slc6a4b: (Larval:Protruding-mouth, RNA in situ) PMID:28837622; (Adult, RT-PCR) PMID:38416162
- slc6a5: (Adult, RNA in situ) PMID:19646228; (Adult, RT-PCR) PMID:19646228
- slc6a8: (Adult, RT-PCR) PMID:20409172; (Adult, RNA in situ) PMID:20409172
- slc71a1-1: (Larval:Day 4, RNA in situ) PMID:36124551; (Hatching:Long-pec, RNA in situ) PMID:36124551
- slc71a1-2: (Larval:Day 4, RNA in situ) PMID:36124551; (Hatching:Long-pec, RNA in situ) PMID:36124551
- slc7a14a: (Adult, RT-PCR) PMID:31921845
- slc7a6os: (Larval:Day 5, RNA in situ); (Pharyngula:Prim-25, RNA in situ); 3 more
- slc7a7 (solute carrier family 7 member 7): (Larval:Protruding-mouth, RNA in situ) PMID:26774477; (Larval:Day 4, RNA in situ) PMID:25959825
- slc8a1b (solute carrier family 8 member 1b): (Pharyngula:Prim-5, RNA in situ) PMID:16314583; (Adult, RT-PCR) PMID:17915033; 1 more
- slc8a2b: (Adult, RT-PCR) PMID:17915033
- slc8a3: (Adult, RT-PCR) PMID:17915033
- slc8a4a: (Adult, RT-PCR) PMID:17915033; (Adult, RT-PCR) PMID:18971388
- slc8a4b: (Adult, RT-PCR) PMID:17915033
- slc9a5: (Adult, RT-PCR) PMID:17913841
- slc9a6b: (Adult, RT-PCR) PMID:17913841
- slc9a8: (Adult, RT-PCR) PMID:17913841
- slco1c1: (Adult, RNA in situ) PMID:31797746
- slco1d1: (Adult, RT-PCR) PMID:26055554; (Adult, RT-PCR) PMID:24126916; 1 more
- slco1e1: (Adult, RT-PCR) PMID:19931635
- slco2a1: (Adult, RT-PCR) PMID:19931635
- slco2b1: (Adult, RT-PCR) PMID:19931635
- slco3a1a: (Adult, RT-PCR) PMID:19931635
- slco3a1b: (Adult, RT-PCR) PMID:19931635
- slco5a1a: (Adult, RT-PCR) PMID:19931635
- slit2: (Hatching:Pec-fin, RNA in situ) PMID:30695021
- slitrk2: (Hatching:Long-pec, RNA in situ); (Larval:Day 5, RNA in situ); 3 more
- smad2: (Segmentation:14-19 somites, RNA in situ) PMID:21159776
- smad3b (SMAD family member 3b): (Segmentation:20-25 somites, RNA in situ) PMID:12112463
- smad4a: (Adult, RT-PCR) PMID:27477184; (Segmentation:14-19 somites, RNA in situ) PMID:21159776
- smad7: (Segmentation:20-25 somites, RNA in situ) PMID:12112463; (Segmentation:10-13 somites, RNA in situ) PMID:12112463
- smarca4a: (Pharyngula:Prim-5, RNA in situ) PMID:12748389; (Hatching:Pec-fin, RNA in situ) PMID:12748389; 1 more
- smarcad1a: (Segmentation:10-13 somites, RNA in situ) PMID:34296799; (Pharyngula:Prim-5, RNA in situ) PMID:34296799; 3 more
- smarcad1b: (Pharyngula:Prim-5, RNA in situ) PMID:34296799; (Segmentation:20-25 somites, RNA in situ) PMID:34296799; 3 more
- smc1al: (Larval:Day 5, RNA in situ) PMID:19723591
- smc2: (Pharyngula:Prim-5, RNA in situ) PMID:34572426
- smc3: (Larval:Day 5, RNA in situ) PMID:19723591
- smim20: (Adult, RT-PCR) PMID:32208925
- smn1: (Larval:Protruding-mouth, RNA in situ) PMID:32218991; (Pharyngula:Prim-5, RNA in situ) PMID:32218991
- smo (smoothened, frizzled class receptor): (Hatching:Long-pec, RNA in situ) PMID:11566855
- smoc1: (Segmentation:14-19 somites, RNA in situ) PMID:21194680; (Segmentation:10-13 somites, RNA in situ) PMID:21194680
- smpd1: (Adult, RT-PCR) PMID:40305757
- smyd3: (Adult, RT-PCR) PMID:21887258
- smyd5: (Adult, RT-PCR) PMID:27377701
- snai1a: (Adult, RT-PCR) PMID:33279959; (Adult, western) PMID:33279959
- snap25a: (Larval:Day 5, RT-PCR) PMID:40767573; (Adult, RT-PCR) PMID:22507199
- snap25b: (Hatching:Long-pec, RNA in situ) PMID:27902705; (Larval:Protruding-mouth, RNA in situ) PMID:27902705
- snapc2: (Larval:Protruding-mouth, RNA in situ) PMID:22222761
- snapc4: (Larval:Protruding-mouth, RNA in situ) PMID:22222761; (Larval:Day 4, RNA in situ) PMID:22496837; 2 more
- sncb: (Adult, northern) PMID:22128150; (Larval:Protruding-mouth, RNA in situ) PMID:18521955; 6 more
- sncga: (Adult, RT-PCR) PMID:19235732; (Adult, RT-PCR) PMID:35315333
- sncgb: (Adult, RT-PCR) PMID:19235732; (Adult, RT-PCR) PMID:35315333; 3 more
- snphb: (Larval:Day 5, RNA in situ) PMID:31481398; (Larval:Protruding-mouth, RNA in situ) PMID:31481398; 1 more
- snrkb: (Pharyngula:Prim-5, RNA in situ) PMID:18723694
- snx13: (Adult, RT-PCR) PMID:25295779
- snx17: (Larval:Protruding-mouth, RNA in situ) PMID:22213104
- snx25: (Larval:Protruding-mouth, RNA in situ) PMID:22213104
- snx29: (Larval:Protruding-mouth, RNA in situ) PMID:22213104
- soat1: (Adult, RT-PCR) PMID:27936201; (Larval:Protruding-mouth, RNA in situ) PMID:27936201; 1 more
- soat2: (Hatching:Long-pec, RNA in situ) PMID:27936201; (Larval:Protruding-mouth, RNA in situ) PMID:27936201; 1 more
- socs1a: (Larval:Days 21-29, RT-PCR) PMID:37183607; (Adult, RT-PCR) PMID:37183607; 4 more
- socs1b: (Juvenile:Days 30-44, RT-PCR) PMID:37183607; (Adult, RT-PCR) PMID:37183607; 2 more
- socs4: (Adult, RT-PCR) PMID:35204004
- socs9: (Larval:Protruding-mouth, RNA in situ) PMID:39334830; (Adult, RT-PCR) PMID:39334830
- sod1: (Adult, western) PMID:20504969; (Adult, RT-PCR) PMID:16799861; 1 more
- sod2 (superoxide dismutase 2, mitochondrial): (Hatching:Long-pec, RNA in situ) PMID:25385799; (Larval:Protruding-mouth, RNA in situ) PMID:25385799; 4 more
- sorl1 (sortilin-related receptor, L(DLR class) A repeats containing): (Adult, RT-PCR) PMID:33076949; (Adult, RT-PCR) PMID:27535807; 1 more
- sox10: (Larval:Day 5, RNA in situ) PMID:20692250
- sox11a: (Segmentation:14-19 somites, RNA in situ); (Pharyngula:Prim-5, RNA in situ); 5 more
- sox11b: (Larval:Protruding-mouth, RNA in situ) PMID:25010521; (Hatching:Long-pec, RNA in situ) PMID:25010521
- sox13: (Hatching:Long-pec, RNA in situ); (Pharyngula:High-pec, RNA in situ)
- sox19a: (Hatching:Long-pec, RNA in situ) PMID:31842983
- sox19b: (Hatching:Long-pec, RNA in situ) PMID:31842983
- sox2: (Larval:Day 5, RNA in situ); (Segmentation:20-25 somites, RNA in situ) PMID:32292330; 15 more
- sox21a: (Adult, RT-PCR) PMID:21492149
- sox21b: (Adult, RT-PCR) PMID:21492149
- sox2ot: (Pharyngula:Prim-5, RNA in situ) PMID:19767420
- sox3: (Pharyngula:Prim-15, immunohistochemistry) PMID:18045497; (Hatching:Long-pec, RNA in situ); 6 more
- sox5: (Adult, RT-PCR) PMID:15981199
- sox9a: (Adult, RNA in situ) PMID:19646228; (Adult, RT-PCR) PMID:18590525; 2 more
- sox9b: (Adult, RT-PCR) PMID:15818483; (Hatching:Long-pec, RNA in situ) PMID:23209659; 1 more
- sp1: (Adult, RT-PCR) PMID:34236575; (Adult, western) PMID:21040790
- sp3a: (Adult, RT-PCR) PMID:34236575
- sp5a: (Larval:Protruding-mouth, RNA in situ) PMID:28837622; (Larval:Protruding-mouth, RNA in situ) PMID:32623786
- sp5l: (Larval:Protruding-mouth, RNA in situ) PMID:28837622
- spartb: (Adult, RT-PCR) PMID:32315314
- spast: (Hatching:Long-pec, RNA in situ) PMID:39334479; (Larval:Protruding-mouth, RNA in situ) PMID:39334479; 2 more
- spata2: (Adult, RT-PCR) PMID:17486545
- spdl1: (Pharyngula:Prim-5, RNA in situ)
- spega: (Pharyngula:Prim-5, RNA in situ) PMID:35293586
- spg11: (Pharyngula:Prim-5, RNA in situ) PMID:20390432; (Hatching:Long-pec, RNA in situ) PMID:30165106
- sphk2: (Adult, RT-PCR) PMID:23229546
- spock1: (Hatching:Long-pec, RNA in situ); (Pharyngula:High-pec, RNA in situ)
- spock2 (SPARC (osteonectin), cwcv and kazal like domains proteoglycan 2): (Pharyngula:Prim-15, RNA in situ); (Larval:Day 5, RNA in situ); 3 more
- spon1a: (Adult, RT-PCR) PMID:22768035
- spon1b: (Adult, RT-PCR) PMID:22768035
- spp1: (Hatching:Long-pec, RNA in situ) PMID:26892463
- spred2b: (Adult, RNA in situ) PMID:27427471
- sprn2: (Adult, RT-PCR)
- spry2: (Pharyngula:Prim-5, RNA in situ) PMID:22207734
- spry4: (Pharyngula:Prim-5, RNA in situ) PMID:23168169
- spsb1: (Adult, RT-PCR) PMID:19184407
- spsb4a: (Adult, RT-PCR) PMID:19184407
- sptan1 (spectrin alpha, non-erythrocytic 1): (Pharyngula:Prim-25, RNA in situ); (Pharyngula:Prim-25, RNA in situ) PMID:17331725; 5 more
- spx (spexin hormone): (Adult, RT-PCR) PMID:23623870; (Adult, RT-PCR) PMID:31882937; 1 more
- sqlea: (Larval:Day 5, RT-PCR) PMID:37119330
- srebf2: (Larval:Day 5, RT-PCR) PMID:40767573
- srfa: (Adult, immunohistochemistry) PMID:18415940; (Adult, RT-PCR) PMID:18415940
- srpk3 (SRSF protein kinase 3): (Adult, RT-PCR) PMID:39073169; (Pharyngula:Prim-5, RNA in situ) PMID:39073169; 1 more
- srpra (SRP receptor subunit alpha): (Pharyngula:Prim-5, RNA in situ)
- srrm4: (Hatching:Long-pec, RNA in situ) PMID:19737518
- srsf5a (serine and arginine rich splicing factor 5a): (Larval:Protruding-mouth, RNA in situ) PMID:28934490; (Hatching:Long-pec, RNA in situ) PMID:28934490; 1 more
- ssb: (Pharyngula:Prim-5, RNA in situ); (Segmentation:14-19 somites, RNA in situ); 4 more
- ssbp3b: (Segmentation:26+ somites, RNA in situ) PMID:21056553; (Segmentation:14-19 somites, RNA in situ) PMID:21056553; 1 more
- sst1.1 (somatostatin 1, tandem duplicate 1): (Adult, RT-PCR) PMID:35293264
- sst6.1: (Adult, RT-PCR) PMID:35293264; (Adult, RT-PCR) PMID:34236575; 1 more
- st3gal1: (Adult, RT-PCR) PMID:30405127
- st3gal2: (Adult, RT-PCR) PMID:25534026; (Adult, RT-PCR) PMID:30405127
- st3gal3a (ST3 beta-galactoside alpha-2,3-sialyltransferase 3a): (Adult, RT-PCR) PMID:30405127
- st3gal3b: (Adult, RT-PCR) PMID:25534026
- st3gal4: (Adult, RT-PCR) PMID:25534026; (Adult, RT-PCR) PMID:30405127
- st3gal5: (Adult, RT-PCR) PMID:40305757; (Adult, RT-PCR) PMID:30405127; 6 more
- st3gal8: (Adult, RT-PCR) PMID:25534026; (Adult, RT-PCR) PMID:30405127
- st6gal1: (Adult, RT-PCR) PMID:30405127; (Adult, RT-PCR) PMID:20855889; 1 more
- st6gal2a: (Adult, RT-PCR) PMID:30405127; (Adult, RT-PCR) PMID:20855889
- st6gal2b: (Adult, RT-PCR) PMID:30405127
- st6galnac: (Adult, RT-PCR) PMID:30405127
- st6galnac1.1: (Adult, RT-PCR) PMID:30405127
- st6galnac1.2: (Adult, RT-PCR) PMID:30405127
- st6galnac3: (Adult, RT-PCR) PMID:30405127
- st6galnac4: (Adult, RT-PCR) PMID:30405127
- st6galnac5a: (Adult, RT-PCR) PMID:30405127
- st6galnac5b: (Adult, RT-PCR) PMID:30405127
- st6galnac6: (Adult, RT-PCR) PMID:30405127
- st7: (Adult, RT-PCR) PMID:17937501
- st8sia1 (ST8 alpha-N-acetyl-neuraminide alpha-2,8-sialyltransferase 1): (Hatching:Long-pec, RNA in situ) PMID:18642128; (Pharyngula:Prim-5, RNA in situ) PMID:18642128; 2 more
- st8sia2: (Adult, RT-PCR) PMID:42418038; (Adult, RT-PCR) PMID:30405127; 3 more
- st8sia3: (Adult, RT-PCR) PMID:18811928; (Adult, RT-PCR) PMID:30405127; 2 more
- st8sia4: (Adult, RT-PCR) PMID:42418038; (Adult, RT-PCR) PMID:18811928; 4 more
- st8sia5: (Adult, RT-PCR) PMID:30405127; (Adult, RT-PCR) PMID:18642128; 3 more
- st8sia6: (Adult, RT-PCR) PMID:30405127; (Adult, RT-PCR) PMID:18811928
- st8sia7.1: (Adult, RT-PCR) PMID:30405127
- stab1: (Larval:Day 4, RNA in situ) PMID:19287381
- stat2: (Adult, RT-PCR) PMID:37183607; (Juvenile:Days 45-89, RT-PCR) PMID:37183607; 2 more
- stat3: (Larval:Days 21-29, RT-PCR) PMID:37183607; (Juvenile:Days 45-89, RT-PCR) PMID:37183607; 2 more
- stat5b: (Adult, RT-PCR) PMID:37065761; (Adult, RNA-seq) PMID:37065761
- stau1: (Adult, northern) PMID:15567725
- stc1l: (Adult, RT-PCR) PMID:19073903
- stc2a: (Adult, RT-PCR) PMID:41573204
- stil: (Adult, RT-PCR) PMID:23166330; (Pharyngula:Prim-5, RNA in situ) PMID:23166330; 1 more

Identifier: ZFA:0000008
Parent terms: is a anatomical entity; is a cavitated compound organ; part of central nervous system
Child terms with annotated genes: hindbrain (2425); midbrain hindbrain boundary (528); brain vasculature (39); forebrain (3141); midbrain (2522); choroidal fissure (38); forebrain midbrain boundary (24); choroid plexus (13); cephalic flexure (1); supraoptic tract (4); brain nucleus (462); granule cell (41)
